Disease: cerebral palsy
Species: Mus musculus
Database: Alliance of Genome Resources disease annotations
Description: A brain disease that is caused by damage to the motor control centers of the developing brain during pregnancy, during childbirth or after birth, which affects muscle movement and balance.
Identifier: DOID:1969
Synonyms: congenital cerebral palsy; CP; infantile cerebral palsy
Parent terms: is a Chronic Brain Damage
Child terms with annotated genes: spastic cerebral palsy (14); Renpenning syndrome (1)
Evidence codes: IEA electronic annotation

Associated genes (6):
- Add1 (adducin 1): implicated via orthology, IEA based on hts (Dme)
- Aif1 (allograft inflammatory factor 1): marker via orthology, IEA based on Aif1 (Rno)
- Add2 (adducin 2): implicated via orthology, IEA based on hts (Dme)
- Agap1 (ArfGAP with GTPase domain, ankyrin repeat and PH domain 1): implicated via orthology, IEA based on agap1 (Dre)
- Alox5ap (arachidonate 5-lipoxygenase activating protein): implicated via orthology, IEA based on ALOX5AP (Hsa)
- Add3 (adducin 3): implicated via orthology, IEA based on hts (Dme)

Further genes annotated to more specific terms (12):
- Pqbp1 (polyglutamine binding protein 1)
- Sec31b (SEC31 homolog B, COPII coat complex component)
- Kank1 (KN motif and ankyrin repeat domains 1)
- Ap4b1 (adaptor-related protein complex AP-4, beta 1)
- Ap4e1 (adaptor-related protein complex AP-4, epsilon 1)
- Gad1 (glutamate decarboxylase 1)
- Wdr45b (WD repeat domain 45B)
- Sec31a (SEC31 homolog A, COPII coat complex component)
- Gad2 (glutamic acid decarboxylase 2)
- Ap4s1 (adaptor-related protein complex AP-4, sigma 1)
- Ap4m1 (adaptor-related protein complex AP-4, mu 1)
- Hpdl (4-hydroxyphenylpyruvate dioxygenase-like)
